GO term: uridine biosynthetic process
Species: Dictyostelium discoideum
Database: Gene Ontology annotations
Description: The chemical reactions and pathways resulting in the formation of uridine, uracil riboside, a ribonucleoside very widely distributed but occurring almost entirely as phosphoric esters in ribonucleotides and ribonucleic acids.
Identifier: GO:0046109
Synonyms: uridine anabolism; uridine biosynthesis; uridine formation; uridine synthesis
Parent terms: is a uridine metabolic process; is a pyrimidine ribonucleoside biosynthetic process
Aspect: biological process
Evidence codes: IBA biological aspect of ancestor

Genes annotated directly (1):
- cda (cytidine deaminase): involved in, IBA
